Organism: Homo sapiens
Source: miEAA, NPInter mature

microRNAs (25):
hsa-miR-101-3p, hsa-miR-124-3p, hsa-miR-129-5p, hsa-miR-1324, hsa-miR-143-3p, hsa-miR-144-3p, hsa-miR-146a-3p, hsa-miR-146b-3p, hsa-miR-21-3p, hsa-miR-221-3p, hsa-miR-30a-3p, hsa-miR-30d-3p, hsa-miR-30e-3p, hsa-miR-325, hsa-miR-375-3p, hsa-miR-376c-3p, hsa-miR-409-5p, hsa-miR-4770, hsa-miR-520f-3p, hsa-miR-548b-3p, hsa-miR-589-3p, hsa-miR-590-3p, hsa-miR-6088, hsa-miR-628-3p, hsa-miR-7153-5p

microRNA set: ACYP2
